Organism: Homo sapiens
Source: Enrichr library Rummagene signatures
Set type: gene sets mined from supplementary tables of open-access papers
Resource: https://rummagene.com/

Labelled down (547):
AAK1, ABCB1, ABI3, ABLIM1, ACAD11, ACKR3, ADGRG1, ADGRG5, ADGRL1, ADHFE1, ADRB2, AGAP1, AGO2, AGPAT4, AHNAK, AKR1C1, AKR1C2, AKR1C3, AKR1C4, AKTIP, AMOT, ANKRD28, ANKRD55, ANXA11, ARB2A,
ARHGAP25, ARHGAP30, ARID1A, ARIH2, ARL4C, ASB1, ATG12, ATM, ATP2B4, ATP8B2, AUTS2, AXIN2, B3GAT1, BAG3, BANP, BBS2, BCL11B, BCL2, BHLHE40, BIN1, BMS1, BOD1, BOD1L2, BRD10, BUB3,
CA5B, CACNA2D2, CAMK2N1, CAMLG, CAPN5, CARNS1, CASP8, CAVIN2, CBLB, CCDC102A, CCDC92, CCL4, CCL4L1, CCL4L2, CCL5, CCNY, CCR3, CCR7, CCSER2, CD160, CD2, CD244, CD247, CD300A, CD320,
CD3D, CD3E, CD4, CD40LG, CD47, CD6, CD7, CD96, CDH23, CDK10, CDK5RAP3, CDKN1B, CDKN1C, CELA1, CELF2, CEP78, CERK, CFLAR, CHN2, CHST12, CIRBP, CLDND2, CLEC2D, CLEC4C, CLEC4F,
CLIC3, COLGALT2, COLQ, COMMD6, CPA3, CRIP1, CRIP2, CRY1, CST7, CTAGE1, CTAGE15, CTAGE4, CTAGE6, CTAGE8, CTAGE9, CTSW, CX3CR1, CXCR6, CYB561, CYB561D1, CYFIP2, CYP2R1, CYP4F22, DBT, DDX17,
DDX24, DDX46, DENND11, DENND2D, DENND4C, DFFA, DHRS3, DIS3L, DNAJB6, DNASE1L3, DRC2, DSC1, DSTN, DUSP14, DYRK2, EDAR, EDARADD, EEIG1, EIF3D, EIF3L, EIF4B, ENO2, ENPP3, ENPP4, ENPP5,
EOMES, EPHA4, EPHX4, ERBB2, ERCC5, ESYT2, ETS1, EVL, F2R, FAM110A, FAM117B, FASLG, FBL, FBXO32, FCER1A, FCGBP, FCRL3, FCRL5, FCRL6, FEZ1, FNBP1, FOXK1, FRYL, FXR1, FYCO1,
FYN, GABARAPL1, GABARAPL3, GALNT11, GARRE1, GAS1, GATA2, GATA3, GFOD1, GIGYF2, GIMAP5, GIMAP6, GIMAP7, GK5, GLS, GNG11, GNG2, GNGT2, GNL3L, GNPTAB, GPD1L, GPR183, GPR68, GSAP, GSE1,
GZMA, GZMB, GZMH, HABP4, HARS1, HDC, HEG1, HERC1, HGD, HIPK2, HNRNPA0, HNRNPDL, HNRNPUL2, HOPX, HPGD, IFFO2, IGF2R, IGFBP3, IKZF1, IL11RA, IL12RB1, IL18BP, IL18R1, IL18RAP, IL2RB,
IL7R, ING3, ITCH, ITGAL, ITGAX, ITK, ITPKB, JADE2, KCTD5, KIAA1671, KIF21A, KIF5C, KIR2DL1, KIR2DL2, KIR2DL3, KIR2DL4, KIR2DL5A, KIR2DL5B, KIR2DP1, KIR2DS1, KIR2DS2, KIR2DS3, KIR2DS4, KIR2DS5, KIR3DL1,
KIR3DL2, KIR3DL3, KIR3DP1, KIR3DS1, KLF12, KLHL28, KLHL3, KLRB1, KLRC1, KLRC2, KLRC4, KLRD1, KLRG1, KMT2E, KRT72, KRT73, LAT, LAX1, LBH, LCK, LDLRAP1, LGR6, LINGO2, LITAF, LPP,
LRFN3, LRRC26, LSS, LY9, LYAR, LYPD2, LYRM7, MACF1, MAF, MAGEE1, MAN1C1, MATK, MBP, MC1R, MEF2D, MIA2, MLLT6, MMP23B, MMP28, MNDA, MPHOSPH10, MPZL2, MRFAP1, MRFAP1L1, MS4A2,
MTSS1, MXRA7, MYBL1, MYO9A, NAT10, NCALD, NCAM1, NCR1, NCR3, NFATC3, NHERF1, NKG7, NKTR, NLRC3, NMT2, NMUR1, NPC1, NPRL2, NUAK1, NUCKS1, NUFIP2, OLFM1, OPA3, OSBPL5, P4HTM,
PABPC4, PAFAH1B1, PAFAH2, PAG1, PALLD, PAM, PAPSS2, PAQR8, PARP8, PATL2, PBX4, PCSK5, PCYOX1, PDCD4, PDE7A, PDGFD, PDGFRB, PDZD4, PGGHG, PID1, PIK3IP1, PIK3R1, PILRB, PITPNC1, PLEKHA1,
PLEKHF1, PLEKHG3, PMP22, POGLUT1, POLR1E, POP5, PPP1R13B, PPP2R2B, PPP2R5C, PRDM1, PRF1, PRKCH, PRKCQ, PRMT2, PRSS23, PTCH1, PTGDR, PTGDR2, PTGDS, PTGER4, PTGR3, PTPN4, PTPRC, PTPRM, PURA,
PURB, PVRIG, PYHIN1, RAB11FIP5, RAB22A, RAB37, RAB3IP, RAP1GAP2, RAP2A, RAPGEF6, RASA2, RASA3, RASAL3, RASSF1, RASSF5, RBBP4, RBL2, RBM25, RBM33, RBM39, REEP5, RFTN1, RGS17, RHOBTB3, RHOC,
RINL, RNF125, RNF144A, RORA, RORC, RPA2, RPL22, RPS23, RPS3, RSBN1, RSL1D1, RUNX1, RUNX3, RYBP, RYK, S1PR1, S1PR5, SAMD3, SBK1, SCRN1, SEMA4D, SERPINA10, SESN1, SETD2, SETMAR,
SF3A3, SGSM1, SH2D1A, SH2D1B, SH2D2A, SH3KBP1, SIGIRR, SKAP1, SLAMF6, SLC1A7, SLC20A1, SLC25A38, SLC26A11, SLC38A1, SLC45A3, SLC7A6, SLFN11, SLFN13, SMAD5, SMAD7, SMN1, SMN2, SNRK, SNRPD3, SNTB2,
SORL1, SOX13, SPG7, SPN, SPOCK2, SPON2, SRSF5, STAT4, STIM2, STMN3, STN1, SUGP2, SUMF2, SYNE2, SYNJ2BP, SYT11, SYTL2, SYTL3, TAF1, TAF15, TAF1L, TBC1D31, TBC1D4, TENT4B, TESPA1,
TGFBR3, TKTL1, TMEM181, TMEM204, TNFRSF21, TNPO1, TNRC6B, TOGARAM2, TPM2, TRAF3IP3, TRIM43, TRIM43B, TRIM49, TRIM49B, TRIM49C, TRIM49D1, TRIM49D2, TRIM51, TRIM51G, TRIM52, TRIM64, TRIM64B, TRIM64C, TRIM77, TRPC1,
TSEN54, TSHZ1, TSHZ2, TSPAN32, TSPOAP1, TTC13, TTC16, TTC38, TXK, TXNDC12, TYW3, UNG, USP13, USP7, UTRN, VASH1, VEZF1, VEZT, VIPR1, YAF2, YPEL1, YY1, ZAP70, ZBTB14, ZBTB16,
ZBTB20, ZC3HAV1, ZCCHC14, ZDHHC1, ZFP82, ZFP90, ZMYND11, ZNF124, ZNF136, ZNF148, ZNF22, ZNF248, ZNF266, ZNF32, ZNF365, ZNF561, ZNF562, ZNF652, ZNF670, ZNF830, ZNF831, ZNF880

Gene set: PMC4942934-13075 2016 1050 MOESM2 ESM.xlsx-550 Common Down Gene list-Data Supplement S2-1
Study: PMC4942934
